Organism: Homo sapiens
Source: Human Phenotype Ontology gene annotations

Genes with this phenotype in their diseases (3):
- SLC26A2 (solute carrier family 26 member 2): Achondrogenesis type 1B (ORPHA:93298, very frequent)
- TRIP11 (thyroid hormone receptor interactor 11): Achondrogenesis type 1A (ORPHA:93299, very frequent)
- TRPV4 (transient receptor potential cation channel subfamily V member 4): Metatropic dysplasia (ORPHA:2635, very frequent); metatropic dysplasia (OMIM:156530, 20/20); Spondylometaphyseal dysplasia, Kozlowski type (ORPHA:93314, frequent)

Further genes annotated to more specific terms (152):
ABCC6 ACVR1 AGPS ALPL ARSL B3GALT6 BGN BMPER BMPR1B BNIP1 CANT1 CBFB CD96 CHST3 CLCN5 COL10A1 COL11A2 COL1A1 COL1A2 COL2A1 COL9A3 COMP CPLX1 CSPP1 CTBP1
CYP19A1 CYP27B1 CYP2R1 DDR2 DDRGK1 DHCR7 DLK1 DMRT2 DNAJC21 DUOX2 DUOXA2 DYM DYNC2H1 DYNC2I1 DYNC2I2 EBP EIF2AK3 ENPP1 ESR1 EXOC6B EXTL3 FGFR2 FGFRL1 FIG4 FLNA
FLNB GDF5 GGCX GJB2 GJB6 GNPAT GPC3 GPX4 GSC GUSB HESX1 HOXA13 HSPG2 IARS2 IFT80 IHH INPPL1 IYD KCNH1 KIAA0586 KIF22 KIF7 LBR LEMD3 LETM1
LFNG LHX3 LHX4 LONP1 MATN3 MBTPS1 MEG3 MGP MIR140 MYH3 NANS NEU1 NFIX NKX3-2 NSD2 NSDHL ORC1 ORC6 P4HB PAM16 PDE4D PEX1 PEX10 PEX11B PEX12
PEX13 PEX14 PEX16 PEX19 PEX2 PEX26 PEX3 PEX5 PEX6 PEX7 PIGV PISD POU1F1 PRKAR1A PROP1 PTCH1 PTH1R RMRP RNU4ATAC RSPO2 RTL1 RUNX2 SBDS SETD2 SIK3
SLC10A7 SLC13A1 SLC34A2 SLC34A3 SLC35B2 SLC35D1 SLC5A5 SNRPB SOX9 SRP54 TBX4 TG THRB TONSL TPO TRAPPC2 TSHB TSHR UFSP2 VAC14 VDR VKORC1 VPS35L WDR35 WHCR
WNT3 XYLT1

Phenotype: Abnormal enchondral ossification
An abnormality of the process of endochondral ossification, which is a type of replacement ossification in which bone tissue replaces cartilage.
Identifier: HP:0003336
Parent terms: is a Abnormal bone ossification
Child terms with annotated genes: Calcific stippling of infantile cartilaginous skeleton (1); Delayed patellar ossification (2); Abnormal pelvis bone ossification (19); Abnormal ossification involving the femoral head and neck (27); Abnormal epiphyseal ossification (88); Abnormal hand bone ossification (42); Abnormal foot bone ossification (13); Abnormal sternal ossification (13); Abnormal rib ossification (9); Abnormal humeral ossification (2); Abnormally ossified vertebrae (27)
